microRNA set: Taf3
Species: Mus musculus
Database: miEAA, TransmiR Transcription factors precursor

microRNAs (244):
mmu-mir-212, mmu-mir-22, mmu-mir-5104b, mmu-mir-5098, mmu-mir-7027, mmu-mir-339, mmu-mir-6418, mmu-mir-744, mmu-mir-7008, mmu-mir-7013, mmu-mir-6896, mmu-mir-1943, mmu-mir-7042, mmu-mir-7033, mmu-mir-93, mmu-mir-6947, mmu-mir-8092, mmu-mir-3058, mmu-mir-5623, mmu-mir-5131, mmu-mir-8094, mmu-mir-7231, mmu-let-7g, mmu-mir-7116, mmu-mir-12205,
mmu-mir-6920, mmu-mir-106b, mmu-mir-6391, mmu-mir-7648, mmu-mir-25, mmu-mir-6959, mmu-mir-191, mmu-mir-5616, mmu-mir-7650, mmu-mir-7a-1, mmu-mir-7682, mmu-mir-1982, mmu-mir-877, mmu-mir-1945, mmu-mir-101a, mmu-mir-7655, mmu-mir-7030, mmu-mir-1970c, mmu-mir-18a, mmu-mir-340, mmu-mir-686, mmu-mir-6979, mmu-mir-12202, mmu-mir-5123, mmu-mir-1291,
mmu-mir-5133, mmu-mir-1955, mmu-mir-8097, mmu-mir-12180, mmu-mir-6992, mmu-mir-185, mmu-mir-6975, mmu-mir-3076, mmu-mir-8116, mmu-mir-132, mmu-mir-1981, mmu-mir-1839, mmu-mir-6407, mmu-mir-7039, mmu-mir-6958, mmu-mir-1929, mmu-mir-1902, mmu-mir-6915, mmu-mir-1b, mmu-mir-12191, mmu-mir-7118, mmu-mir-1199, mmu-mir-101b, mmu-mir-151, mmu-mir-32,
mmu-mir-6898, mmu-mir-5620, mmu-mir-6930, mmu-mir-3112, mmu-mir-5114, mmu-mir-7662, mmu-mir-7036b, mmu-mir-7020, mmu-mir-3068, mmu-mir-5615-1, mmu-mir-1938, mmu-mir-12197, mmu-mir-6371, mmu-mir-3092, mmu-mir-7675, mmu-mir-6946, mmu-mir-5618, mmu-mir-148b, mmu-mir-7092, mmu-mir-1946b, mmu-mir-6913, mmu-mir-7009, mmu-mir-688, mmu-mir-7667, mmu-mir-7029,
mmu-mir-5134, mmu-mir-706, mmu-mir-30c-1, mmu-mir-6948, mmu-mir-5621, mmu-mir-12192, mmu-mir-6986, mmu-mir-207, mmu-let-7f-2, mmu-mir-7663, mmu-mir-9-2, mmu-mir-3618, mmu-mir-497b, mmu-mir-7024, mmu-mir-6901, mmu-mir-677, mmu-mir-7665, mmu-mir-7021, mmu-mir-6899, mmu-mir-3084-2, mmu-mir-6953, mmu-mir-6908, mmu-mir-7115, mmu-mir-7090, mmu-mir-7065,
mmu-mir-3077, mmu-mir-6914, mmu-mir-17, mmu-mir-7017, mmu-mir-7003, mmu-mir-8105, mmu-mir-5122, mmu-mir-1306, mmu-mir-19a, mmu-mir-342, mmu-mir-1953, mmu-mir-6997, mmu-mir-3113, mmu-mir-425, mmu-mir-6925, mmu-mir-20a, mmu-mir-6984, mmu-mir-3091, mmu-mir-1893, mmu-mir-7658, mmu-mir-7661, mmu-mir-6236, mmu-mir-6940, mmu-mir-7670, mmu-mir-7674,
mmu-mir-98, mmu-mir-718, mmu-mir-5136, mmu-mir-423, mmu-mir-7037, mmu-mir-1930, mmu-mir-101c, mmu-mir-5113, mmu-mir-693, mmu-mir-6999, mmu-mir-1960, mmu-mir-7067, mmu-mir-5619, mmu-mir-103-2, mmu-mir-7677, mmu-mir-664, mmu-mir-6951, mmu-mir-5112, mmu-mir-1892, mmu-mir-7069, mmu-mir-3083b, mmu-mir-33, mmu-mir-1951, mmu-mir-320, mmu-mir-1933,
mmu-mir-7074, mmu-mir-3102, mmu-mir-3069, mmu-mir-5125, mmu-mir-103-1, mmu-mir-1843b, mmu-mir-1967, mmu-mir-210, mmu-mir-3473g, mmu-mir-92a-1, mmu-mir-107, mmu-mir-3101, mmu-mir-7063, mmu-mir-7041, mmu-mir-5130, mmu-mir-30e, mmu-mir-7219, mmu-mir-7659, mmu-mir-1894, mmu-mir-8114, mmu-mir-1947, mmu-mir-6905, mmu-mir-6965, mmu-mir-1950, mmu-mir-6998,
mmu-mir-5132, mmu-mir-6931, mmu-mir-3082, mmu-mir-7038, mmu-mir-7019, mmu-mir-8109, mmu-mir-6916, mmu-mir-8108, mmu-mir-3061, mmu-mir-1843a, mmu-mir-6928, mmu-mir-491, mmu-mir-8107, mmu-mir-19b-1, mmu-mir-6353, mmu-mir-6962, mmu-mir-8093, mmu-mir-762, mmu-mir-704, mmu-mir-5627, mmu-mir-7687, mmu-mir-5121, mmu-mir-3572, mmu-mir-1949, mmu-mir-7657,
mmu-mir-6996, mmu-mir-6337, mmu-mir-700, mmu-mir-3064, mmu-mir-7026, mmu-mir-697, mmu-mir-3473c, mmu-mir-7031, mmu-mir-6964, mmu-mir-3535, mmu-mir-6911, mmu-mir-7082, mmu-mir-1934, mmu-mir-1956, mmu-mir-30d, mmu-mir-3066, mmu-mir-692-2, mmu-mir-761, mmu-mir-335
